Organism: Mus musculus
Source: Gene Ontology annotations
Aspect: biological process
Evidence codes: IDA direct assay; IEA electronic annotation; IGI genetic interaction; IMP mutant phenotype

Genes annotated directly (10):
- Bhlhe22 (basic helix-loop-helix family, member e22): acts upstream of or within, IMP (occurs in retina inner nuclear layer; results in acquisition of features of retinal bipolar neuron) PMID:17092954
- Cabp4 (calcium binding protein 4): acts upstream of or within, IMP PMID:16249514
- Casz1 (castor zinc finger 1): acts upstream of or within, IDA PMID:24467707
- Ikzf1 (IKAROS family zinc finger 1): acts upstream of or within, IDA PMID:25654255
- Irx5 (Iroquois homeobox 5): acts upstream of or within, IGI with Vsx1 (occurs in retina; results in acquisition of features of OFF-bipolar cell) PMID:18322081
- Irx6 (Iroquois homeobox 6): acts upstream of or within, IMP PMID:23172916
- Prdm1 (PR domain containing 1, with ZNF domain): acts upstream of or within, IMP PMID:28199486
- Vsx1 (visual system homeobox 1): acts upstream of or within, IMP (occurs in retina inner plexiform layer; results in acquisition of features of retinal bipolar neuron) PMID:14745032; IMP (occurs in retina inner plexiform layer; results in acquisition of features of retinal bipolar neuron) PMID:15043821; IGI with Irx5 (occurs in retina; results in acquisition of features of OFF-bipolar cell) PMID:18322081 | involved in, IEA
- Vsx2 (visual system homeobox 2): acts upstream of or within, IMP (occurs in neural retinal epithelium; results in acquisition of features of bipolar neuron) PMID:8630490 | involved in, IEA
- Zhx2 (zinc fingers and homeoboxes 2): involved in, IMP PMID:30146259

Further genes annotated to more specific terms (6):
- Bbs10 (Bardet-Biedl syndrome 10)
- Cfh (complement component factor h)
- Gnat2 (G protein subunit alpha transducin 2)
- Naglu (alpha-N-acetylglucosaminidase (Sanfilippo disease IIIB))
- Ndp (Norrie disease (pseudoglioma) (human))
- Rho (rhodopsin)

GO term: retinal bipolar neuron differentiation
The process in which a relatively unspecialized cell acquires specialized features of a bipolar cell, the last neuron to be generated in the retina.
Identifier: GO:0060040
Parent terms: is a glutamatergic neuron differentiation; part of neural retina development; part of retina morphogenesis in camera-type eye
Child terms with annotated genes: rod bipolar cell differentiation (2); cone retinal bipolar cell differentiation (5)
